Set: 5q- syndrome
Species: Homo sapiens
Database: Enrichr library Rare Diseases GeneRIF Gene Lists
Set type: genes associated with a disease
Resource: https://www.ncbi.nlm.nih.gov/gene/about-generif

Genes (31):
- BMI1 (BMI1 proto-oncogene, polycomb ring finger)
- CRBN (cereblon)
- CXXC4 (CXXC finger protein 4)
- ERCC1 (ERCC excision repair 1, endonuclease non-catalytic subunit)
- FLI1 (Fli-1 proto-oncogene, ETS transcription factor)
- FLT1 (fms related receptor tyrosine kinase 1)
- GLRA1 (glycine receptor alpha 1)
- HSPA9 (heat shock protein family A (Hsp70) member 9)
- JAK2 (Janus kinase 2)
- KLF1 (KLF transcription factor 1)
- LIN28B (lin-28 RNA binding posttranscriptional regulator B)
- MDM2 (MDM2 proto-oncogene)
- MIR145 (microRNA 145)
- MIR146A (microRNA 146a)
- MYC (MYC proto-oncogene, bHLH transcription factor)
- MYD88 (MYD88 innate immune signal transduction adaptor)
- NME4 (NME/NM23 nucleoside diphosphate kinase 4)
- NPM1 (nucleophosmin 1)
- PCNA (proliferating cell nuclear antigen)
- RPL11 (ribosomal protein L11)
- RPL22 (ribosomal protein L22)
- RPL35A (ribosomal protein L35a)
- RPL5 (ribosomal protein L5)
- RPS14 (ribosomal protein S14)
- RPS17 (ribosomal protein S17)
- RPS19 (ribosomal protein S19)
- RPS24 (ribosomal protein S24)
- SPARC (secreted protein acidic and cysteine rich)
- TET2 (tet methylcytosine dioxygenase 2)
- TP53 (tumor protein p53)
- ZMYND10 (zinc finger MYND-type containing 10)
